# steroid metabolic process

Organism: Macaca mulatta
Source: Gene Ontology annotations
Aspect: biological process
Evidence codes: IBA biological aspect of ancestor; IEA electronic annotation; ISS sequence or structural similarity

The chemical reactions and pathways involving steroids, compounds with a 1,2,cyclopentanoperhydrophenanthrene nucleus.

Genes annotated directly (5):
- CYP17A1 (cytochrome P450 family 17 subfamily A member 1): involved in, IEA; ISS
- CYP2U1 (cytochrome P450 family 2 subfamily U member 1): involved in, IBA
- CYP3A4 (cytochrome P450 3A64): involved in, IBA; IEA
- CYP3A43 (cytochrome P450 family 3 subfamily A member 43): involved in, IBA
- LOC722496 (aldo-keto reductase family 1 member C8): involved in, IBA

Genes annotated directly: involved in, IEA (18):
- AKR1D1 (aldo-keto reductase family 1 member D1)
- CYP1A1 (cytochrome P450 family 1 subfamily A member 1)
- CYP1A2 (cytochrome P450 family 1 subfamily A member 2)
- CYP1B1 (cytochrome P450 family 1 subfamily B member 1)
- CYP1D1 (cytochrome P450 family 1 subfamily D member 1)
- CYP21A2 (cytochrome P450 family 21 subfamily A member 2)
- CYP2C18 (cytochrome P450 family 2 subfamily C member 18)
- CYP39A1 (cytochrome P450 family 39 subfamily A member 1)
- CYP7B1 (cytochrome P450 family 7 subfamily B member 1)
- DHCR24 (24-dehydrocholesterol reductase)
- GBA2 (glucosylceramidase beta 2)
- LOC711440 (aldo-keto reductase family 1 member C3)
- RDH5 (retinol dehydrogenase 5)
- SRD5A1 (steroid 5 alpha-reductase 1)
- SRD5A2 (steroid 5 alpha-reductase 2)
- STARD3 (StAR related lipid transfer domain containing 3)
- SULT2A1 (sulfotransferase family 2A member 1)
- SULT2B1 (sulfotransferase family 2B member 1)

Further genes annotated to more specific terms (112):
FGF23, SPP1, SLC27A5, HSD17B12, SOAT1, CLN6, AKR1C1, LOC699486, CYP11B1, MED1, APOE, SCAP, OSBPL2, HSD17B2, LBR, DHRS9, SLC27A2, CYP19A1, TSPO, PIP4P1, HSD17B7, LCAT, CACNA1H, TBC1D25, APOB,
ARV1, SOAT2, LOC709132, G6PD, OSBPL3, IDI1, FDX1, LOC720399, UGT1A1, HSD3B1, A0A1D5Q1A9, CYP46A1, GC, HSD17B4, DHCR7, ABCB11, EBP, LOC709234, HSD17B1, ABCG1, CYP8B1, SDR42E2, EBPL, SDR42E1, HSD17B3,
CH25H, EDNRB, HSD17B10, HSD17B6, ABCA1, APOF, FDXR, CLN8, SREBF1, TM7SF2, FAXDC2, TSKU, CETP, LIPE, HSD17B8, HSD17B11, HSD11B1, LSS, CYP24A1, HSD3B2, LOC720405, ACOX2, APOA4, HSD3B7, OSBPL6,
CYP7A1, PMVK, HSD11B2, SCP2, AADAC, INSIG2, ABCA5, APOA1, CYP27B1, NSDHL, SQLE, STAR, CYP11A1, OSBPL7, APOA5, CYP11B2, ACAA1, ABCD3, UGT2A3, GBA1, RDH8, MSMO1, FDFT1, SULT1E1, HMGCR,
MVD, INSIG1, CYP27A1, OSBPL1A, HMGCS1, AKR1C2, ANGPTL3, CYP2R1, MVK, BAAT, LIPA, SC5D

Identifier: GO:0008202
Synonyms: steroid metabolism
Parent terms: is a lipid metabolic process
Child terms with annotated genes: steroid biosynthetic process (55); steroid catabolic process (17); bile acid metabolic process (24); C21-steroid hormone metabolic process (17); androgen metabolic process (18); estrogen metabolic process (23); glucocorticoid metabolic process (9); mineralocorticoid metabolic process (5); sterol metabolic process (65); vitamin D metabolic process (7); brexanolone metabolic process (2)
